kinetochore adaptor activity
Macaca mulatta, Gene Ontology annotations

The binding activity of a protein that brings the kinetochore and another molecule into contact, permitting those molecules to function in a coordinated way.

Identifier: GO:0140483
Parent terms: is a protein-macromolecule adaptor activity
Aspect: molecular function
Evidence codes: IBA biological aspect of ancestor; IEA electronic annotation

Genes annotated directly (3):
- CHAMP1 (chromosome alignment maintaining phosphoprotein 1): enables, IBA
- MAD1L1 (mitotic arrest deficient 1 like 1): enables, IBA
- NDC80 (NDC80 kinetochore complex component): enables, IEA
